Organism: Danio rerio
Source: FishEnrichr library Phenotype GeneRIF Predicted zscore
Set type: genes predicted for the term from their co-expression with genes already linked to it

Genes (48):
- dpysl3 (dihydropyrimidinase like 3)
- gsk3ba (glycogen synthase kinase 3 beta, genome duplicate a)
- vsx1 (visual system homeobox 1 homolog, chx10-like)
- pou3f2b (POU class 3 homeobox 2b)
- fgfr2 (fibroblast growth factor receptor 2)
- gap43 (growth associated protein 43)
- ewsr1a (EWS RNA binding protein 1a)
- ascl1a (achaete-scute family bHLH transcription factor 1a)
- otpa (orthopedia homeobox a)
- otx2b (orthodenticle homeobox 2b)
- nkx6-2 (NK6 homeobox 2)
- six6b (SIX homeobox 6b)
- tnnt3a (troponin T type 3a (skeletal, fast))
- bhlhe22 (basic helix-loop-helix family, member e22)
- pax6a (paired box 6a)
- notch3 (notch receptor 3)
- ptmaa (prothymosin alpha a)
- ascl1b (achaete-scute family bHLH transcription factor 1b)
- evx2 (even-skipped homeobox 2)
- cdh2 (cadherin 2, type 1, N-cadherin (neuronal))
- col4a6 (collagen, type IV, alpha 6)
- nr2f1a (nuclear receptor subfamily 2, group F, member 1a)
- gbx2 (gastrulation brain homeobox 2)
- tox (thymocyte selection-associated high mobility group box)
- nr2e1 (nuclear receptor subfamily 2, group E, member 1)
- prdm12b (PR domain containing 12b)
- isl2a (ISL LIM homeobox 2a)
- hoxd4a (homeobox D4a)
- mab21l1 (mab-21-like 1)
- otpb (orthopedia homeobox b)
- fezf2 (FEZ family zinc finger 2)
- ntn1b (netrin 1b)
- dbx1b (developing brain homeobox 1b)
- shox (shox homeobox)
- nkx6-1 (NK6 homeobox 1)
- irx4a (iroquois homeobox 4a)
- ptmab (prothymosin alpha b)
- mdka (midkine a)
- en2a (engrailed homeobox 2a)
- slc1a2b (solute carrier family 1 member 2b)
- tfap2a (transcription factor AP-2 alpha)
- gja1b (gap junction protein alpha 1b)
- s1pr1 (sphingosine-1-phosphate receptor 1)
- epha4a (eph receptor A4a)
- dla (deltaA)
- slc6a5 (solute carrier family 6 member 5)
- six3b (SIX homeobox 3b)
- nr2f2 (nuclear receptor subfamily 2, group F, member 2)

Gene set: B cell differentiation
